# peripheral artery disease

Organism: Xenopus tropicalis
Source: Alliance of Genome Resources disease annotations
Evidence codes: IEA electronic annotation

An artery disease that is characterized by build up of plaque in the arteries that carry blood to your head, organs, and limbs.

Associated genes (11):
- ccn1 (cellular communication network factor 1): marker via orthology, IEA based on CCN1 (Hsa)
- mthfr (methylenetetrahydrofolate reductase (NAD(P)H)): implicated via orthology, IEA based on MTHFR (Hsa)
- p2ry12 (purinergic receptor P2Y, G-protein coupled, 12): implicated via orthology, IEA based on P2RY12 (Hsa)
- trpa1 (transient receptor potential cation channel, subfamily A, member 1): marker via orthology, IEA based on Trpa1 (Rno)
- dab2ip (DAB2 interacting protein): implicated via orthology, IEA based on DAB2IP (Hsa)
- b2m (beta-2-microglobulin): marker via orthology, IEA based on B2M (Hsa)
- serpine1 (serpin peptidase inhibitor, clade E (nexin, plasminogen activator inhibitor type 1), member 1): marker via orthology, IEA based on SERPINE1 (Hsa)
- npy2r (neuropeptide Y receptor Y2): marker via orthology, IEA based on NPY2R (Hsa)
- npy5r (neuropeptide Y receptor Y5): marker via orthology, IEA based on NPY5R (Hsa)
- npy (neuropeptide Y): marker via orthology, IEA based on NPY (Hsa)
- adipoq (adiponectin, C1Q and collagen domain containing): marker via orthology, IEA based on ADIPOQ (Hsa)

Identifier: DOID:0050830
Synonyms: peripheral arterial disease; peripheral arterial diseases; peripheral artery diseases
Parent terms: is a artery disease; is a atherosclerosis; is a peripheral vascular disease
